Organism: Mus musculus
Source: Gene Ontology annotations
Aspect: biological process
Evidence codes: IMP mutant phenotype

Genes annotated directly (1):
- Fgfr2 (fibroblast growth factor receptor 2): acts upstream of or within, IMP PMID:19389359

GO term: coronal suture morphogenesis
The process in which the coronal suture is generated and organized.
Identifier: GO:0060365
Parent terms: is a cranial suture morphogenesis
